# maltose catabolic process

Organism: Candida albicans SC5314
Source: Gene Ontology annotations
Aspect: biological process
Evidence codes: IBA biological aspect of ancestor; IMP mutant phenotype

The chemical reactions and pathways resulting in the breakdown of the disaccharide maltose (4-O-alpha-D-glucopyranosyl-D-glucopyranose).

Genes annotated directly (3):
- CAALFM_C504940WA (uncharacterized protein): involved in, IBA
- MAL2 (oligo-1,6-glucosidase IMA1): involved in, IBA
- SUC1 (transcription factor): acts upstream of or within, IMP PMID:20041210

Identifier: GO:0000025
Synonyms: malt sugar catabolic process; malt sugar catabolism; maltose breakdown; maltose degradation
Parent terms: is a maltose metabolic process; is a disaccharide catabolic process
